Gene list: VEZF1 human tf ARCHS4 coexpression
Species: Homo sapiens
Database: Enrichr library ARCHS4 TFs Coexp
Set type: genes whose expression correlates most with the named gene across public RNA-seq samples
Resource: http://amp.pharm.mssm.edu/archs4

Genes (299):
POLR1A, AK7, HNRNPH1P3, NPIPA2, TIPE1, SOX9, SMAD5, NREP, AC007318.5, AC005014.5, ASXL3, ZNF606, CSNK2A3, PHF21B, STMN1, NPM1P24, HSPE1P7, NOM1, MBTD1, BAZ2B, RP11-667K14.8, MLLT11, ZNF738, PHB1P20, AC016292.3,
DDX31, HNRNPDP1, ZNF23, OR51I1, CBX1, PHACTR4, TCF12, ATP5PDP1, RP11-700P18.1, RP11-778J16.2, CTD-2017C7.3, SLC16A2, RANP8, CCNJ, NPM1P38, MSI2, SETBP1, EN2, STX18, RP5-1132H15.3, RBM25, VBP1, MYEF2, RHBDL2, PCDHGB6,
AC138969.4, MED13L, RP11-507K13.4, CBX5, STOX2, RP11-460N11.2, CTD-2313D3.1, DYNC1I2, ARMH4, CPSF2, NDST4, WNT7A, HNRNPA1P11, ST13P5, ZNF254, ZNF618, EIF4A2P1, CLASP2, KIF18A, KB-1980E6.2, POU3F4, WSB1, GDAP1L1, ZNF292, DYRK3,
QSER1, ODC1, HSPE1P11, RBM6, DPYSL2, ABI2, DPYSL5, RP11-212D19.4, PTGER4, TUBB2B, BRD7P2, NPIPA8, SETP8, CAAP1, KANSL1, ZSCAN23, ST13P3, CDH2, RUFY3, MAP3K13, NPAS3, TUBA1A, ZBED5, MAP6, AC092641.2,
IFT43, CICP24, SF3A3P1, TMEM232, SNAPC3, POU3F3, HDAC9, HNRNPCP7, IGLL3P, AKAP9, ZBTB20, IGF1R, RP11-419L20.2, UBE2E3, HSPA8P14, MIR9-1HG, KAT6B, TUBB3, KLHDC8A, RNF182, ELAVL4, FSD1L, NPM1P27, ZNF827, HNRNPA1P25,
CTD-2114J12.1, KMT2A, YBX1P6, SNX25P1, ZNF431, PGAP1, PHB1P7, RCN2, AKAP6, GTF2F1, KLHL23, ANKRD36C, MRPL50P2, HSPD1P5, CHRNA7, CDK2AP2P2, FDPSP5, IGF2BP2, SOX2, SLC25A14, RFX3, BCLAF1P1, ST13P4, C8orf34, RP11-15G8.1,
CTB-50L17.2, NKAIN1, TPT1P1, RB1CC1, PTMAP5, FBXO21, HSP90AB2P, LRP2BP, KRTAP4-16, DDX50P1, ROCK2, HNRNPA1P66, CEP78, CHDH, EHMT1, RP11-248E9.7, ST18, ARF3, RP11-166B2.1, SERBP1P5, MTATP8P2, ANKRD36BP1, HSPD1P16, HNRNPA1P50, RP4-591B8.2,
DPY19L1P1, NPM1P31, LRIG2, RP11-330M2.4, PDP1, ZC2HC1A, RP1-21O18.3, TOX3, SETD6, HDAC2, SLTM, SUMO2, RSF1, PCGF2, TUBD1, NRF1, LTO1, DACH1, QTRT2, RP11-334A14.2, NR1D2, YBX1P1, PRKAR1AP1, SHISA6, RP4-758J24.4,
PHIP, RACGAP1, RPL23P4, MAP2, BPTF, ARRB1, SOX1, CYP51A1P2, ZNF532, RP3-437C15.1, TSLIG2, FZD3, AGO1, CHD7, SERTAD2, ST13P6, DCC, H3-3A, HMGN1P36, UQCC6, DHFR2, EXOSC3P1, CTR9, ABC7-42404400C24.1, SEC24B,
FAM27D1, RP11-807C20.2, NPM1P36, IGDCC3, SUMO2P8, MYT1, SNRNP48, MTND5P9, ILDR2, CHMP4BP1, GPC2, POU3F2, AP1S1, IPO7P1, HNRNPA1P28, ZNF555, ZNF462, HACE1, SPIN2A, HNRNPA1P5, IFT81, KIAA1958, PBX1, ANKRD13C-DT, BTF3L4,
IPO7P2, NUP35, VDAC2P1, CEP97, CETN3, RPP14, HSP90AB6P, AC008155.1, CTB-134H23.3, RP11-113K21.1, RP11-134K13.2, TLK2, HNRNPA0, TTC3, RP11-173G21.1, SRGAP3, FOXI2, PYGO1, SOX11, HNRNPA1P67, MAP1B, HNRNPA1P46, ADGRL3, SF3A1, FDPSP1,
CCDC88A, VANGL2, SPAG9, DMRTA2, HNRNPA1P57, TMSB15A, NPM1P32, ATG4A, RP11-546B8.3, KIAA1549, FAM241B, SPIRE1, RLF, SDHCP4, TPT1P14, RP11-350E12.5, AUTS2, DENND2C, ETF1P1, SERBP1P1, CREB1, ARPIN, BRD7P4, OR7A17
